reverse cholesterol transport
Mus musculus, Gene Ontology annotations

The directed movement of peripheral cell cholesterol, cholest-5-en-3-beta-ol, towards the liver for catabolism.

Identifier: GO:0043691
Parent terms: is a cholesterol transport
Aspect: biological process
Evidence codes: IC inferred by curator; IEA electronic annotation; IMP mutant phenotype; ISO sequence orthology; ISS sequence or structural similarity

Genes annotated directly (10):
- Ces1a (carboxylesterase 1A): involved in, ISO
- Ces1f (carboxylesterase 1F): involved in, ISO
- Abca1 (ATP-binding cassette, sub-family A member 1): involved in, IMP PMID:17657311; IEA; ISO
- Abcg1 (ATP binding cassette subfamily G member 1): involved in, IMP PMID:17657311
- Ces1g (carboxylesterase 1G): involved in, ISS
- Scarb1 (scavenger receptor class B, member 1): involved in, IMP PMID:19136670; IEA; ISO
- Abca5 (ATP-binding cassette, sub-family A member 5): involved in, IC PMID:20382126; IEA
- Ces1e (carboxylesterase 1E): involved in, ISO
- Apom (apolipoprotein M): acts upstream of or within, IMP PMID:15793583
- Hnf1a (HNF1 homeobox A): acts upstream of or within, IMP PMID:15793583

Genes annotated directly: involved in, IEA; ISO (6):
Lipg, Apoa2, Apoa4, Lcat, Apoe, Apoa1
